# IRF1 (interferon regulatory factor 1)

Organism: Homo sapiens
Source: ChEA3 tissue library, pancreas
Content: genes co-expressed with the factor in samples of this tissue

Co-expressed genes (300):
APOL3 GBP1 HLA-DPA1 MYO1G PTPN6 HLA-DPB1 MYO1F AKNA SP100 PRAM1 LSP1 PSTPIP1 MOB3A CYTH4 PSMB9 AC009950.1 IFI16 ARHGAP9 FMNL1 SPI1 STK10 WAS INPP5D NHERF2 FGD2
VAV1 NCKAP1L TRIM38 IGSF6 CLEC7A SP110 IKZF3 ABI3 SAMD9L FGR PTPN7 GBP5 FGD3 CTSS IL2RB DEF6 POU2F2 KLF2 TAOK3 PTPRC CORO1A PTPRE DOK3 RIN3 NLRC3
SH2D3C ITGAM NCF4 ZBP1 SLAMF6 SYK NCF1 ITGB2 ARHGAP30 JAK3 PTK2B TRBC1 GIMAP2 GBP2 CYTH1 LRRC25 GBP4 RAC2 RCSD1 BATF TRANK1 ARHGAP45 PLEKHO2 LAPTM5 LCK
PTPRCAP RASAL3 GMIP HLA-E THEMIS2 IL16 SLA GNLY SHE ITGAL TRAC STAT5A TYROBP SKAP1 RASGRP4 HCLS1 FCN1 LILRB3 CNTRL SP140L GIMAP1 BCL11B CSK SLAMF7 GIMAP5
CASP1 LST1 CD3E HSPA12B LCP2 ZFP91-CNTF PARP14 HLA-DRA MEFV DOCK8 MLKL NCF2 AIM2 JAML LGALS9 PIK3R5 FCGR3A GPSM3 CD2 EFHD2 CEACAM3 BTN3A3 PARVG SP140 SASH3
RFTN1 PHF11 DOCK2 NLRC5 CFP CD53 SNX20 TAGAP LYL1 AC005086.3 LAX1 ARHGAP25 GVINP1 CD34 IRF8 APOBEC3D TRAF3IP3 GIMAP4 ISG20 GIMAP6 FPR2 HLA-DMB IRAK3 SLC25A37 LILRB1
HCK SIGLEC9 NKG7 CD37 CARD6 MYD88 FAM78A SAMHD1 FPR1 FES ATXN7L1 AIF1 MAP4K1 ARRB2 NHSL2 ARHGAP15 NUB1 APBB1IP HLA-F NCF1B ARL11 BTN3A2 ZNFX1 RGS14 WDFY4
CD52 C1orf162 ARHGDIB MFNG HLA-DMA PSMB10 FYB1 CX3CR1 PRF1 STK17B TFEC ARAP2 TRAT1 ZEB2 CCDC69 EVI2B MATK GIMAP7 PIK3CG CSF2RB PILRA PYCARD IRF5 EXOC3L2 HVCN1
TPO MX2 IFI30 HK3 TBX21 TASL ZNF366 CD48 IKZF1 CYBB IRF9 LILRB2 CD74 C5AR1 ICAM3 PALMD KLRK1 MNDA PTPN18 TIPE2 GAPT GIMAP8 AL078584.1 UBASH3A IRAG2
PLEK CALHM6 TMEM71 GZMH PTPN22 CYTIP MEOX2 ARHGEF6 CARD8 KCNAB2 FCRL6 FERMT3 GZMB S100A9 PYHIN1 FGFBP2 GZMA PIK3CD CTB-133G6.1 CD300LF PLAC8 PRR5L CTB-159G17.4 ZNF831 FCGR3B
DISC1 S100A8 IGHV4-34 RGS19 TXK ZC3H13 C1orf115 GMFG LCP1 GPR65 SEPTIN1 RIPOR2 TNF NFATC2 YPEL3 IFI44L NAPSB CD84 CD79B FKBP15 DNASE1L3 SCIMP HLA-DOA EVI2A APOBR
PPP1R16B DOK2 TRIM22 CR1 LILRA1 ZRSR2 SLFN5 PIK3R6 ARHGAP26 CSF3R RASSF2 IRF2 CCL14 CRTAM ERG MS4A7 LAIR1 BAZ1A STAP1 STX11 LY9 MYO9B ROCK1 IL7R MTMR14
